positive regulation of protein phosphorylation
Xenopus laevis, Gene Ontology annotations

Any process that activates or increases the frequency, rate or extent of addition of phosphate groups to amino acids within a protein.

Identifier: GO:0001934
Synonyms: positive regulation of protein amino acid phosphorylation; up regulation of protein amino acid phosphorylation; up-regulation of protein amino acid phosphorylation; upregulation of protein amino acid phosphorylation
Parent terms: is a regulation of protein phosphorylation; is a positive regulation of protein modification process; is a positive regulation of phosphorylation
Regulates: positively regulates protein phosphorylation
Child terms with annotated genes: positive regulation of peptidyl-serine phosphorylation (2); positive regulation of protein kinase activity (8)
Aspect: biological process
Evidence codes: ISS sequence or structural similarity

Genes annotated directly (2):
- limch1.L (LIM and calponin homology domains 1 L homeolog): acts upstream of or within, ISS
- ralbp1.S (ralA binding protein 1 S homeolog): acts upstream of or within, ISS

Further genes annotated to more specific terms (9):
fzd4.S, mad2l2.S, pik3r5.S, spdyc.L, spdyc.S, tifa.S, topbp1.L, traf6.L, traf6.S
